Organism: Dictyostelium discoideum
Source: Gene Ontology annotations
Aspect: biological process
Evidence codes: IBA biological aspect of ancestor; IEA electronic annotation; ISS sequence or structural similarity

Genes annotated directly (4):
- timm9: acts upstream of or within, ISS
- romo1 (reactive oxygen species modulator): involved in, IBA
- DDB_G0283865 (hypothetical protein): involved in, IEA; IBA
- timm10: acts upstream of or within, ISS | involved in, IBA

GO term: protein insertion into mitochondrial inner membrane
The processes mediating the insertion of proteins into the mitochondrial inner membrane. Mitochondrial inner membrane proteins can get inserted from the cytosol, by crossing the outer membrane and being guided by an inner membrane translocase complex into their final destination in the inner membrane. Some proteins present in the intermembrane space can get inserted into the inner mitochondrial membrane. Finally, some proteins are inserted into the inner membrane from the matrix side of the membrane.
Identifier: GO:0045039
Synonyms: mitochondrial inner membrane protein import; protein import into mitochondrial inner membrane; protein transport into mitochondrial inner membrane
Parent terms: is a inner mitochondrial membrane organization; is a mitochondrial protein import pathway
